Gene list: GOBP_DIACYLGLYCEROL_CATABOLIC_PROCESS
Species: Mus musculus
Database: MSigDB 2026.2.Mm, GO biological process
Description: diacylglycerol catabolic process
Exact source: GO:0046340

Members (7):
Dgkd Dagla Lipe Aadac Daglb Apoa2 Plb1
